microRNA set: HOXB8
Species: Homo sapiens
Database: miEAA, miRTarBase mature

microRNAs (30):
hsa-miR-6779-3p hsa-miR-6835-3p hsa-miR-196a-5p hsa-miR-3191-3p hsa-miR-4687-5p hsa-miR-129-2-3p hsa-miR-4290 hsa-miR-4634 hsa-miR-4515 hsa-miR-718 hsa-miR-8072 hsa-miR-129-1-3p hsa-miR-196b-5p hsa-miR-320a-3p hsa-miR-6760-5p hsa-miR-34a-5p hsa-miR-4422 hsa-miR-1470 hsa-miR-8052 hsa-miR-1908-5p hsa-miR-663a hsa-miR-6770-5p hsa-miR-3199 hsa-miR-6787-5p hsa-miR-7515
hsa-miR-3154 hsa-miR-4667-3p hsa-miR-4479 hsa-miR-4469 hsa-miR-3960
